# non-syndromic X-linked intellectual disability 100

Organism: Rattus norvegicus
Source: Rat Genome Database disease ontology annotations
Evidence codes: ISO sequence orthology

A non-syndromic X-linked intellectual disability characterized by mild to moderate intellectual disability that has material basis in hemizygous mutation in the KIF4A gene on chromosome Xq13.1.

Genes annotated directly (1):
- Kif4a (kinesin family member 4A): ISO from OMIM; ISO from ClinVar PMID:24812067

Identifier: DOID:0112040
Synonyms: INTELLECTUAL DISABILITY, X-LINKED 100; MRX100; XLID100; X-linked intellectual developmental disorder 100; X-linked mental retardation 100
Parent terms: is a non-syndromic X-linked intellectual disability; is a X-linked recessive disease
